# cleft palate, cardiac defects, and intellectual disability

Organism: Mus musculus
Source: Alliance of Genome Resources disease annotations
Evidence codes: IEA electronic annotation

A syndrome characterized by a combination of congenital heart defects, variable cleft lip/palate, short stature, microcephaly, and digital anomalies that has material basis in heterozygous mutation in the MEIS2 gene on chromosome 15q14.

Associated genes (1):
- Meis2 (Meis homeobox 2): implicated via orthology, IEA based on MEIS2 (Hsa)

Identifier: DOID:0111697
Synonyms: Cardiac Malformation, Cleft Lip-Palate, Microcephaly and Digital Anomalies; cleft palate, cardiac defects, and impaired intellectual development; cleft palate, cardiac defects, and mental retardation; CPCMR
Parent terms: is a autosomal dominant disease; is a microcephaly; is a congenital heart disease; is a cleft palate; is a cleft lip
